Term: ICD10:I67
Species: Homo sapiens
Database: DISEASES (Jensen lab), knowledge channel; confidence from 1 to 5

Genes annotated directly: confidence 5, MedlinePlus (4):
- PDCD10 (programmed cell death 10)
- CCM2 (CCM2 scaffold protein)
- RNF213 (ring finger protein 213)
- KRIT1 (KRIT1 ankyrin repeat containing)
